GTEx eQTL 2025
Organism: Homo sapiens
Source: Harmonizome
Significance values for all gene-SNP pairs testing likelihood that SNP affects gene expression

SPAG7 (chr17_5012724_G_T_b38; SNP on Chromosome 17 (Genotype Tissue Expression, rs72838334))
ATP10B (chr5_160685486_G_T_b38; SNP on Chromosome 5 (Genotype Tissue Expression, rs6556513))
HPSE (chr4_83312035_T_C_b38; SNP on Chromosome 4 (Genotype Tissue Expression, rs7659933))
GCA, KCNH7 (chr2_162976417_C_T_b38; SNP on Chromosome 2 (Genotype Tissue Expression, rs6432740))
COL6A1 (chr21_45953379_A_C_b38; SNP on Chromosome 21 (Genotype Tissue Expression, rs76970926))
STRN4 (chr19_46733526_T_C_b38; SNP on Chromosome 19 (Genotype Tissue Expression, rs73565188))
AZIN1 (chr8_102918016_C_G_b38; SNP on Chromosome 8 (Genotype Tissue Expression, rs644299))
ERAP1 (chr5_96786011_C_T_b38; SNP on Chromosome 5 (Genotype Tissue Expression, rs469758))
MTFR1L (chr1_25822450_T_C_b38; SNP on Chromosome 1 (Genotype Tissue Expression, rs6598922))
MGRN1 (chr16_4686079_TTCTGGCTGCGC_T_b38; SNP on Chromosome 16 (Genotype Tissue Expression, rs144808025))
NTPCR (chr1_232951203_C_G_b38; SNP on Chromosome 1 (Genotype Tissue Expression, rs743199))
PRTG (chr15_55832937_C_A_b38; SNP on Chromosome 15 (Genotype Tissue Expression, rs8024944))
KLC1 (chr14_103702364_C_T_b38; SNP on Chromosome 14 (Genotype Tissue Expression, rs861534))
FAM117B (chr2_202628570_C_A_b38; SNP on Chromosome 2 (Genotype Tissue Expression, rs72926966))
LY75-CD302 (chr2_159906176_G_A_b38; SNP on Chromosome 2 (Genotype Tissue Expression, rs72957586))
GPX3 (chr5_151006239_AT_A_b38; SNP on Chromosome 5 (Genotype Tissue Expression, rs145915581))
LRRC75A (chr17_16509698_T_G_b38; SNP on Chromosome 17 (Genotype Tissue Expression, rs60642043))
COL26A1 (chr7_101357557_A_C_b38; SNP on Chromosome 7 (Genotype Tissue Expression, rs56206210))
PDK2 (chr17_50095212_C_CG_b38; SNP on Chromosome 17 (Genotype Tissue Expression))
PERP (chr6_138011396_C_T_b38; SNP on Chromosome 6 (Genotype Tissue Expression, rs4895504))
PTGDR (chr14_52267374_T_C_b38; SNP on Chromosome 14 (Genotype Tissue Expression, rs803010))
MAPRE2 (chr8_54552423_T_G_b38; SNP on Chromosome 8 (Genotype Tissue Expression, rs4737605))
GCNT1 (chr9_76619731_G_A_b38; SNP on Chromosome 9 (Genotype Tissue Expression, rs700801))
BAK1 (chr6_33575632_A_C_b38; SNP on Chromosome 6 (Genotype Tissue Expression, rs210139))
POC1B-GALNT4 (chr12_89442393_G_T_b38; SNP on Chromosome 12 (Genotype Tissue Expression, rs4499059))
RASL10B (chr17_35735667_T_A_b38; SNP on Chromosome 17 (Genotype Tissue Expression, rs178940))
THNSL2 (chr2_88160073_A_G_b38; SNP on Chromosome 2 (Genotype Tissue Expression, rs4458211))
EPHX2 (chr8_27537732_T_C_b38; SNP on Chromosome 8 (Genotype Tissue Expression, rs10283378))
ZDHHC20 (chr13_21339938_A_C_b38; SNP on Chromosome 13 (Genotype Tissue Expression, rs7333934))
TVP23B (chr17_18779677_T_C_b38; SNP on Chromosome 17 (Genotype Tissue Expression, rs28757628))
